Organism: Mus musculus
Source: NCI-Nature Pathway Interaction Database, Enrichment Map gene sets
Note: members projected from human orthologs

Genes (35):
- Akt1 (Akt serine/threonine kinase 1)
- Bcl2l1 (BCL2-like 1)
- Birc2 (baculoviral IAP repeat-containing 2)
- Birc3 (baculoviral IAP repeat-containing 3)
- Cblb (Cbl proto-oncogene b)
- Cd40 (CD40 antigen)
- Cd40lg (CD40 ligand)
- Fcamr (Fc receptor, IgA, IgM, high affinity)
- Il4 (interleukin 4)
- Jak3 (Janus kinase 3)
- Jun (Jun proto-oncogene, AP-1 transcription factor subunit)
- Map2k4 (mitogen-activated protein kinase kinase 4)
- Map3k1 (mitogen-activated protein kinase kinase kinase 1)
- Map3k14 (mitogen-activated protein kinase kinase kinase 14)
- Mapk10 (mitogen-activated protein kinase 10)
- Mapk11 (mitogen-activated protein kinase 11)
- Mapk14 (mitogen-activated protein kinase 14)
- Mapk8 (mitogen-activated protein kinase 8)
- Mapk9 (mitogen-activated protein kinase 9)
- Myc (Myc proto-oncogene, bHLH transcription factor)
- Nfkb1 (nuclear factor of kappa light polypeptide gene enhancer in B cells 1, p105)
- Nfkbia (nuclear factor of kappa light polypeptide gene enhancer in B cells inhibitor, alpha)
- Pik3ca (phosphatidylinositol-4,5-bisphosphate 3-kinase catalytic subunit alpha)
- Pik3cb (phosphatidylinositol-4,5-bisphosphate 3-kinase catalytic subunit beta)
- Pik3cg (phosphatidylinositol-4,5-bisphosphate 3-kinase catalytic subunit gamma)
- Pik3r1 (phosphoinositide-3-kinase regulatory subunit 1)
- Pik3r6 (phosphoinositide-3-kinase regulatory subunit 6)
- Rela (Rela proto-oncogene, NFKB subunit)
- Stat5a (signal transducer and activator of transcription 5A)
- Tdp2 (tyrosyl-DNA phosphodiesterase 2)
- Tnfaip3 (tumor necrosis factor, alpha-induced protein 3)
- Traf1 (TNF receptor-associated factor 1)
- Traf2 (TNF receptor-associated factor 2)
- Traf3 (TNF receptor-associated factor 3)
- Traf6 (TNF receptor-associated factor 6)

Pathway: CD40 CD40L signaling
